Organism: Drosophila melanogaster
Source: Alliance of Genome Resources disease annotations
Evidence codes: IEA electronic annotation

Associated genes (1):
- rols (rolling pebbles): implicated, CEC (P{TRiP.HMJ22326}unspecified) PMID:31616000; CEC (P{TRiP.HMC04426}unspecified) PMID:31616000 | implicated via orthology, IEA based on TANC2 (Hsa)

Disease: intellectual developmental disorder with autistic features and language delay, with or without seizures
An autosomal dominant intellectual developmental disorder that is characterized by global developmental delay, variable intellectual disability, impaired speech development, and behavioral abnormalities, most commonly on the autism spectrum and that has material basis in heterozygous mutation in the TANC2 gene on chromosome 17q23.
Identifier: DOID:0081430
Synonyms: IDDALDS; TANC2-RELATED CONDITION
Parent terms: is a autism spectrum disorder; is a autosomal dominant intellectual developmental disorder; is a epilepsy; is a Language Development Disorders
